PFOCR Pathways 2023
Organism: Homo sapiens
Source: Enrichr
Each entry lists genes read from a pathway figure of a published paper.

## PMC7388835 F5
Genes: STAT1, CHUK, SERPINE1, CD28, RIPK2, IKBKG

## PMC7072743 F2
Genes: IRS1, RHEB, MLST8, TSC2, TSC1, RICTOR, PDK1, MTOR

## PMC6933909 F8
Genes: EPAS1, NOTCH2, PTEN, HIF1A, MTOR, E2F8

## PMC7442613 F1
Genes: SLK, POMC, MC1R, TYRP1, DCT, MITF, TYR, CAMP

## PMC6858945 F1
Genes: SLFN11, CHEK1, DSE, TDP1, MRE11, TP53, TOP1, ATR

## PMC7479660 F4
Genes: SMAD3, AR, SMAD2, CDH5, MMP2, CDH1

## PMC7409333 F1
Genes: ACER2, UGCG, KDSR, CERK, SPHK1, DEGS1, ASAH1, SGPP1

## PMC6927547 F1
Genes: STAT3, PRDM16, UCP1, ADRB3, RBPJ, JAK2

## PMC7540116 F1
Genes: IGF1, TSC2, TSC1, AAMP, DEPTOR, MTOR, IGF1R

## PMC6763548 F1
Genes: PPARA, UCP2, CAMK1, ADIPOR1, ADIPOR2, SIRT1, ACO1, CAMKK1

## PMC7186717 F2
Genes: CSF1, TAFAZZIN, MST1, CD80, ICAM1

## PMC7760557 F10
Genes: OPA1, KEAP1, AMT, MFN2, HMOX1, NLRP3, FADD

## PMC6559821 F3
Genes: RPS6, VHL, PTEN, IGF1, FGF2, EIF4E, MTOR

## PMC7915382 F1
Genes: AR, ICMT, NEDD4, PLP2, PDK1, CRAT

## PMC4546755 F1
Genes: NQO1, CDKN1A, KEAP1, CUL3, AHR

## PMC7195839 F3
Genes: LMO2, NOTCH1, TAL1, RUNX1, CBFA2T3, ETS1, GATA2, GATA1

## PMC7864581 F7
Genes: NOTCH1, USP9X, GAPDH-PS15, GAPDH, MIB1, RUNX2

## PMC7115196 F6
Genes: F2R, RBP4, LEP, IL12B, SPP1

## PMC6989408 F5
Genes: VAPB, PACS2, TMX1, MFN2, MFN1

## PMC7767049 F2
Genes: CXCL10, CXCL9, GZMB, CXCR3, IFNG, LYPD3, HK2

## PMC2778684 F1
Genes: APC, WNT3A, ROCK2, WNT5A, LRP5, DAAM1

## PMC7916890 F3
Genes: IRS1, RHEB, PLP2, PTEN, GRB10, PDK1

## PMC6995521 F7
Genes: SLC14A1, GALE, ACY1, GAA, LAMTOR3, BPHL

## PMC6963149 F2
Genes: DAO, PTEN, MTOR, EGFR, SHE, MDM2

## PMC7937699 F2
Genes: MUC1, CD86, CD80, CD28, CTLA4, MTOR

## PMC7286374 F3
Genes: CYP17A1, CYP11A1, CYP11B2, CYP21A2, STAR, CYP11B1, CYP21A1

## PMC6687952 F7
Genes: IRS2, BAD, MAK, GRB2, CYP2E1, MTOR, IGF1R, JAK2

## PMC7764760 F2
Genes: AR, EGF, GML, GML2, GRB2, CP, EGFR

## PMC5386520 F2
Genes: AXL, BAD, STAT3, TYRO3, GRB2, GAS6, NCK2

## PMC7666787 F7
Genes: MMP1, CCND1, STAT3, MMP1A, VEGFA, VEGFB

## PMC7150840 F1
Genes: GSK3B, APC, LRP6, LRP5, SOST

## PMC7503488 F1
Genes: IL10, IL21, CD4, VWF, MMP9, PF4

## PMC6492912 F1
Genes: NAMPT, NRK, NAPRT, CD38, CLOCK

## PMC2659375 F2
Genes: SRC, PXN, RHO, GAB1, MET, GRB2, CDC42

## PMC7382369 F4
Genes: CAD, PPL, TSC2, TSC1, UMPS, DHODH

## PMC7826375 F6
Genes: PCNA, GEN1, BLM, ATRX, MUS81

## PMC7893122 F1
Genes: BRD4, SMO, SUFU, PTCH1, GLI2, GLI1, GLI3

## PMC8013977 F5
Genes: SOCS3, SOCS2, BCL2, JAK3, MCL1, STAT5A, JAK2

## PMC7641301 F7
Genes: LMNA, JUN, TH, VIM, FOS, EEF2, PLEC

## PMC5214937 F2
Genes: MYD88, MAVS, TLR9, TLR8, TLR3

